GO term: 6-pyruvoyltetrahydropterin synthase activity
Species: Mus musculus
Database: Gene Ontology annotations
Description: Catalysis of the reaction: 7,8-dihydroneopterin 3'-triphosphate = 6-pyruvoyl-5,6,7,8-tetrahydropterin + H+ + triphosphate.
Identifier: GO:0003874
Parent terms: is a carbon-oxygen lyase activity, acting on phosphates
Aspect: molecular function
Evidence codes: IBA biological aspect of ancestor; IDA direct assay; IEA electronic annotation; IMP mutant phenotype; ISO sequence orthology

Genes annotated directly (1):
- Pts (6-pyruvoyl-tetrahydropterin synthase): enables, IMP (occurs in cytosol) PMID:12734191; IMP PMID:16135092; IDA PMID:9894812; IEA; 2 more
